positive regulation of bone resorption
Homo sapiens, Harmonizome dataset GO Biological Process Annotations

Any process that activates or increases the frequency, rate or extent of bone resorption. (Gene Ontology, GO_0045780)

Link: http://amigo.geneontology.org/amigo/term/GO:0045780
Set type: biological process
Association: gene-biological process associations from curated gene annotations
Measurement: association by literature curation

Genes (14):
ADAM8, FSHB, TMEM64, PPARGC1B, LTBP3, TFRC, TNFSF11, DCSTAMP, ATP6AP1, SYK, CA2, LRP6, MC4R, SPP1
